GO term: regulation of centrosome duplication
Species: Danio rerio
Database: Gene Ontology annotations
Description: Any process that modulates the frequency, rate or extent of centrosome duplication. Centrosome duplication is the replication of a centrosome, a structure comprised of a pair of centrioles and peri-centriolar material from which a microtubule spindle apparatus is organized.
Identifier: GO:0010824
Parent terms: is a regulation of centrosome cycle
Regulates: regulates centrosome duplication
Child terms with annotated genes: positive regulation of centrosome duplication (2); negative regulation of centrosome duplication (3); regulation of centriole replication (8)
Aspect: biological process
Evidence codes: IBA biological aspect of ancestor; IEA electronic annotation; ISS sequence or structural similarity

Genes annotated directly (4):
- chordc1b (cysteine and histidine rich domain containing 1b): involved in, ISS
- cep120 (centrosomal protein 120): involved in, IEA
- npm1a (nucleophosmin 1a): involved in, IBA
- npm1b (nucleophosmin 1b): involved in, IBA

Further genes annotated to more specific terms (11):
- ccnf (cyclin F)
- cep76 (centrosomal protein 76)
- kat2b (lysine acetyltransferase 2B)
- plk4 (polo-like kinase 4 (Drosophila))
- ppp1r35 (protein phosphatase 1, regulatory subunit 35)
- rock2a (rho-associated, coiled-coil containing protein kinase 2a)
- rock2b (rho-associated, coiled-coil containing protein kinase 2b)
- sass6 (SAS-6 centriolar assembly protein)
- saxo6 (stabilizer of axonemal microtubules 6)
- spice1 (spindle and centriole associated protein 1)
- stil (STIL centriolar assembly protein)
